# microtubule severing

Organism: Danio rerio
Source: Gene Ontology annotations
Aspect: biological process
Evidence codes: IBA biological aspect of ancestor; IEA electronic annotation; ISS sequence or structural similarity

The process in which a microtubule is broken down into smaller segments. Severing enzymes remove dimers from the middle of the filament to create new ends, unlike depolymerizing kinesins that use ATP to uncap microtubules at their ends.

Genes annotated directly (5):
- fign (fidgetin): involved in, IBA
- fignl2 (fidgetin like 2): involved in, ISS; IBA
- katna1 (katanin catalytic subunit A1): involved in, IEA; IBA
- katnal1 (katanin p60 subunit A like 1): involved in, IEA; IBA
- spast (spastin): involved in, ISS; IBA; IEA

Genes annotated directly: involved in, IEA (4):
katnal2, lzts2b, lzts2a, katnb1

Identifier: GO:0051013
Parent terms: is a microtubule cytoskeleton organization
